Organism: Xenopus tropicalis
Source: Gene Ontology annotations
Aspect: molecular function
Evidence codes: IBA biological aspect of ancestor

Genes annotated directly (2):
- slc6a14 (solute carrier family 6 member 14, gene 1): enables, IBA
- slc6a14.2 (solute carrier family 6 member 14, gene 2): enables, IBA

GO term: neutral, basic amino acid:sodium:chloride symporter activity
Enables the transfer of a solute or solutes from one side of a membrane to the other according to the reaction: neutral/basic amino acid(out) + Na+(out) + Cl-(out) = neutral/basic amino acid(in) + Na+(in) + Cl-(in).
Identifier: GO:0015374
Parent terms: is a amino acid:sodium symporter activity
